Organism: Homo sapiens
Source: Harmonizome dataset DisGeNET Gene-Disease Associations
Set type: disease
Association: gene-disease associations curated from genetic association studies
Measurement: genetic association by data aggregation from genome-wide association and other genetic association studies

Genes (42):
STXBP1, GRK2, METAP2, NR4A1, FLNA, TNNI3, SHBG, EGF, LPA, NOX4, GLS, TLR6, MPST, IL2, ESR2, PPARGC1A, TLR4, ACE, FMR1, NPPB, SELENBP1, ESR1, ADRB1, SMUG1, FSD1L,
BAG3, PPP6R3, SERPINE1, ERBB2, SDC1, MMP8, PLN, NPY, CCHCR1, VWF, CTRL, FSD1, IL6, CD33, ADRB2, GRK5, TLR2

Set: Takotsubo Cardiomyopathy
Transient left ventricular apical ballooning syndrome or takotsubo cardiomyopathy is characterized by transient regional systolic dysfunction involving the left ventricular apex and/or mid-ventricle in the absence of obstructive coronary disease on coronary angiography. Patients present with an abrupt onset of angina-like chest pain, and have diffuse T-wave inversion, sometimes preceded by ST-segment elevation, and mild cardiac enzyme elevation. (Human Phenotype Ontology, HP_0011665)
Link: https://www.disgenet.org/browser/0/1/0/C1739395
